# nhr-91

Organism: Caenorhabditis elegans
Source: WormEnrichr library PPI Hubs BioGRID 2018
Set type: interaction partners of the named gene

Genes (12):
- abce-1 (ABC transporter, class E)
- dve-1 (Homeobox protein dve-1)
- ham-2 (Zinc finger protein ham-2)
- ifbp-1 (Interferon regulatory factor 2-binding protein 1 & 2 zinc finger domain-containing protein;Interferon regulatory factor 2-binding protein 1/2-like C3HC4 zinc finger domain-containing protein)
- klp-3 (Kinesin-like protein;Kinesin-like protein klp-3)
- R144.10 (Coiled-coil domain-containing protein 25)
- rei-1 (Guanine nucleotide exchange factor rei-1)
- rgr-1 (Mediator of RNA polymerase II transcription subunit 14)
- rplp-0 (Large ribosomal subunit protein uL10)
- syd-9 (Zinc finger protein syd-9)
- uev-1 (Ubiquitin-conjugating enzyme E2 )
- ztf-26 (C2H2-type domain-containing protein)
